Relations of Homo sapiens KIRREL2 in curated interaction databases, through Pathway Commons

KIRREL2 interacts with AURKA (IntAct/BioGRID) [PMID 26186194, 28514442, 33961781]; CPS1 (IntAct/BioGRID) [PMID 26186194, 28514442, 33961781]; FBXO11 (IntAct/BioGRID) [PMID 26186194, 28514442, 33961781]; FHL3 (IntAct/BioGRID) [PMID 25416956, 32296183]; HSPA5 (BioGRID) [PMID 33961781]; KLHL13 (BioGRID) [PMID 33961781]; KLHL9 (BioGRID) [PMID 33961781]; MANBA (IntAct/BioGRID) [PMID 26186194, 28514442, 33961781]; MAPK3 (BioGRID) [PMID 26186194]; P3H3 (BioGRID) [PMID 26186194]; PIGS (BioGRID) [PMID 26186194]; PSMA3 (IntAct/BioGRID) [PMID 25416956]; UBR3 (BioGRID) [PMID 33961781]; VHL (IntAct/BioGRID) [PMID 26186194, 28514442, 33961781].